# postsynaptic density (GO:0014069)

Organism: Homo sapiens
Source: miEAA, GO Annotations indirect mature

microRNAs (1439):
hsa-let-7a-2-3p hsa-let-7a-5p hsa-let-7b-5p hsa-let-7c-3p hsa-let-7c-5p hsa-let-7d-5p hsa-let-7e-5p hsa-let-7f-5p hsa-let-7g-3p hsa-let-7g-5p hsa-let-7i-5p hsa-miR-1-3p hsa-miR-100-5p hsa-miR-101-3p hsa-miR-103a-2-5p hsa-miR-103a-3p hsa-miR-106a-5p hsa-miR-106b-3p hsa-miR-106b-5p hsa-miR-107 hsa-miR-10a-5p hsa-miR-10b-5p hsa-miR-1179 hsa-miR-1185-5p hsa-miR-1197
hsa-miR-1199-5p hsa-miR-1202 hsa-miR-1206 hsa-miR-1207-5p hsa-miR-1208 hsa-miR-122-5p hsa-miR-1224-5p hsa-miR-1226-3p hsa-miR-1226-5p hsa-miR-1227-3p hsa-miR-1227-5p hsa-miR-1228-3p hsa-miR-1229-3p hsa-miR-122b-5p hsa-miR-1233-5p hsa-miR-1234-3p hsa-miR-1236-5p hsa-miR-1237-3p hsa-miR-1237-5p hsa-miR-1238-3p hsa-miR-124-3p hsa-miR-124-5p hsa-miR-1244 hsa-miR-1245a hsa-miR-1246
hsa-miR-1247-3p hsa-miR-1248 hsa-miR-1249-5p hsa-miR-1250-3p hsa-miR-1251-3p hsa-miR-1253 hsa-miR-125a-3p hsa-miR-125a-5p hsa-miR-125b-1-3p hsa-miR-125b-5p hsa-miR-126-3p hsa-miR-1260a hsa-miR-1260b hsa-miR-1264 hsa-miR-1265 hsa-miR-1267 hsa-miR-127-5p hsa-miR-1270 hsa-miR-1271-3p hsa-miR-1272 hsa-miR-1273h-5p hsa-miR-1276 hsa-miR-1277-5p hsa-miR-1279 hsa-miR-128-1-5p
hsa-miR-128-2-5p hsa-miR-128-3p hsa-miR-1285-3p hsa-miR-1285-5p hsa-miR-1286 hsa-miR-1287-3p hsa-miR-1287-5p hsa-miR-1289 hsa-miR-129-5p hsa-miR-1290 hsa-miR-1291 hsa-miR-1295b-5p hsa-miR-1296-5p hsa-miR-1298-3p hsa-miR-1298-5p hsa-miR-1299 hsa-miR-1301-3p hsa-miR-1301-5p hsa-miR-1303 hsa-miR-1304-3p hsa-miR-1304-5p hsa-miR-1305 hsa-miR-1306-5p hsa-miR-1307-3p hsa-miR-130a-3p
hsa-miR-130a-5p hsa-miR-130b-3p hsa-miR-130b-5p hsa-miR-132-3p hsa-miR-1321 hsa-miR-1323 hsa-miR-133a-3p hsa-miR-133b hsa-miR-134-3p hsa-miR-134-5p hsa-miR-1343-3p hsa-miR-1343-5p hsa-miR-135b-3p hsa-miR-136-5p hsa-miR-138-5p hsa-miR-139-5p hsa-miR-140-3p hsa-miR-140-5p hsa-miR-141-3p hsa-miR-141-5p hsa-miR-142-3p hsa-miR-143-3p hsa-miR-143-5p hsa-miR-145-3p hsa-miR-145-5p
hsa-miR-1468-3p hsa-miR-146a-3p hsa-miR-146a-5p hsa-miR-146b-3p hsa-miR-146b-5p hsa-miR-1470 hsa-miR-147a hsa-miR-148a-3p hsa-miR-148a-5p hsa-miR-148b-3p hsa-miR-149-3p hsa-miR-149-5p hsa-miR-150-5p hsa-miR-151a-3p hsa-miR-151a-5p hsa-miR-151b hsa-miR-152-3p hsa-miR-152-5p hsa-miR-153-3p hsa-miR-153-5p hsa-miR-154-3p hsa-miR-155-5p hsa-miR-1587 hsa-miR-15a-3p hsa-miR-15a-5p
hsa-miR-15b-5p hsa-miR-16-5p hsa-miR-17-5p hsa-miR-181a-5p hsa-miR-181b-2-3p hsa-miR-181b-3p hsa-miR-181b-5p hsa-miR-181c-5p hsa-miR-181d-5p hsa-miR-182-5p hsa-miR-1825 hsa-miR-1827 hsa-miR-183-5p hsa-miR-185-3p hsa-miR-185-5p hsa-miR-186-3p hsa-miR-186-5p hsa-miR-188-3p hsa-miR-18a-3p hsa-miR-1908-5p hsa-miR-1909-3p hsa-miR-190a-3p hsa-miR-190a-5p hsa-miR-190b-5p hsa-miR-191-5p
hsa-miR-1910-3p hsa-miR-1911-3p hsa-miR-1912-3p hsa-miR-1914-3p hsa-miR-1914-5p hsa-miR-1915-5p hsa-miR-192-3p hsa-miR-192-5p hsa-miR-193a-3p hsa-miR-193b-3p hsa-miR-193b-5p hsa-miR-194-3p hsa-miR-194-5p hsa-miR-195-5p hsa-miR-196a-5p hsa-miR-196b-3p hsa-miR-196b-5p hsa-miR-197-3p hsa-miR-197-5p hsa-miR-1976 hsa-miR-198 hsa-miR-199a-5p hsa-miR-199b-5p hsa-miR-19a-3p hsa-miR-19a-5p
hsa-miR-19b-1-5p hsa-miR-19b-2-5p hsa-miR-19b-3p hsa-miR-200a-3p hsa-miR-200b-3p hsa-miR-200c-3p hsa-miR-202-3p hsa-miR-202-5p hsa-miR-203a-3p hsa-miR-203b-3p hsa-miR-204-3p hsa-miR-204-5p hsa-miR-205-3p hsa-miR-205-5p hsa-miR-2052 hsa-miR-208a-3p hsa-miR-208a-5p hsa-miR-208b-3p hsa-miR-208b-5p hsa-miR-20a-3p hsa-miR-20a-5p hsa-miR-20b-3p hsa-miR-20b-5p hsa-miR-21-5p hsa-miR-211-5p
hsa-miR-2110 hsa-miR-2113 hsa-miR-2114-3p hsa-miR-2114-5p hsa-miR-2116-3p hsa-miR-212-3p hsa-miR-214-3p hsa-miR-214-5p hsa-miR-215-5p hsa-miR-216a-3p hsa-miR-216a-5p hsa-miR-216b-3p hsa-miR-216b-5p hsa-miR-217-5p hsa-miR-218-1-3p hsa-miR-218-2-3p hsa-miR-218-5p hsa-miR-219a-1-3p hsa-miR-22-3p hsa-miR-221-3p hsa-miR-221-5p hsa-miR-222-3p hsa-miR-222-5p hsa-miR-223-3p hsa-miR-223-5p
hsa-miR-224-3p hsa-miR-2276-5p hsa-miR-2278 hsa-miR-2355-5p hsa-miR-2392 hsa-miR-23a-3p hsa-miR-23b-3p hsa-miR-23c hsa-miR-24-3p hsa-miR-25-3p hsa-miR-2681-3p hsa-miR-2681-5p hsa-miR-2682-5p hsa-miR-26a-1-3p hsa-miR-26a-2-3p hsa-miR-26a-5p hsa-miR-26b-3p hsa-miR-26b-5p hsa-miR-27a-3p hsa-miR-27a-5p hsa-miR-27b-3p hsa-miR-27b-5p hsa-miR-28-5p hsa-miR-296-3p hsa-miR-296-5p
hsa-miR-297 hsa-miR-298 hsa-miR-299-3p hsa-miR-299-5p hsa-miR-29a-3p hsa-miR-29b-2-5p hsa-miR-29c-5p hsa-miR-301a-3p hsa-miR-301b-3p hsa-miR-302a-3p hsa-miR-302a-5p hsa-miR-302b-3p hsa-miR-302c-3p hsa-miR-302d-3p hsa-miR-302e hsa-miR-3064-5p hsa-miR-3074-5p hsa-miR-30a-5p hsa-miR-30b-3p hsa-miR-30b-5p hsa-miR-30c-1-3p hsa-miR-30c-2-3p hsa-miR-30c-5p hsa-miR-30d-5p hsa-miR-30e-3p
hsa-miR-30e-5p hsa-miR-31-3p hsa-miR-31-5p hsa-miR-3118 hsa-miR-3119 hsa-miR-3120-5p hsa-miR-3121-3p hsa-miR-3122 hsa-miR-3123 hsa-miR-3124-3p hsa-miR-3125 hsa-miR-3126-5p hsa-miR-3127-3p hsa-miR-3127-5p hsa-miR-3130-5p hsa-miR-3132 hsa-miR-3134 hsa-miR-3135a hsa-miR-3135b hsa-miR-3136-5p hsa-miR-3139 hsa-miR-3140-3p hsa-miR-3140-5p hsa-miR-3143 hsa-miR-3144-5p
hsa-miR-3145-5p hsa-miR-3146 hsa-miR-3147 hsa-miR-3148 hsa-miR-3149 hsa-miR-3150a-3p hsa-miR-3150b-3p hsa-miR-3151-3p hsa-miR-3154 hsa-miR-3156-3p hsa-miR-3158-3p hsa-miR-3158-5p hsa-miR-3160-3p hsa-miR-3160-5p hsa-miR-3161 hsa-miR-3163 hsa-miR-3164 hsa-miR-3167 hsa-miR-3170 hsa-miR-3173-5p hsa-miR-3175 hsa-miR-3177-5p hsa-miR-3178 hsa-miR-3179 hsa-miR-3180
hsa-miR-3180-3p hsa-miR-3180-5p hsa-miR-3182 hsa-miR-3183 hsa-miR-3184-3p hsa-miR-3184-5p hsa-miR-3185 hsa-miR-3187-3p hsa-miR-3187-5p hsa-miR-3190-3p hsa-miR-3190-5p hsa-miR-3191-3p hsa-miR-3192-3p hsa-miR-3192-5p hsa-miR-3194-5p hsa-miR-3196 hsa-miR-32-5p hsa-miR-3202 hsa-miR-320a-3p hsa-miR-320b hsa-miR-320c hsa-miR-320d hsa-miR-323a-5p hsa-miR-323b-5p hsa-miR-324-3p
hsa-miR-324-5p hsa-miR-328-3p hsa-miR-328-5p hsa-miR-329-3p hsa-miR-329-5p hsa-miR-331-3p hsa-miR-331-5p hsa-miR-335-3p hsa-miR-335-5p hsa-miR-337-3p hsa-miR-338-3p hsa-miR-338-5p hsa-miR-339-5p hsa-miR-33a-5p hsa-miR-33b-3p hsa-miR-33b-5p hsa-miR-342-3p hsa-miR-342-5p hsa-miR-345-3p hsa-miR-346 hsa-miR-34a-3p hsa-miR-34a-5p hsa-miR-34b-3p hsa-miR-34b-5p hsa-miR-34c-3p
hsa-miR-34c-5p hsa-miR-3529-5p hsa-miR-3605-5p hsa-miR-3606-3p hsa-miR-3612 hsa-miR-3613-3p hsa-miR-3614-3p hsa-miR-3614-5p hsa-miR-3615 hsa-miR-3616-5p hsa-miR-3617-3p hsa-miR-3617-5p hsa-miR-3619-3p hsa-miR-3619-5p hsa-miR-362-3p hsa-miR-3620-5p hsa-miR-3621 hsa-miR-3622a-3p hsa-miR-3622a-5p hsa-miR-3622b-3p hsa-miR-3622b-5p hsa-miR-363-3p hsa-miR-3646 hsa-miR-3650 hsa-miR-3652
hsa-miR-3659 hsa-miR-3662 hsa-miR-3663-5p hsa-miR-3664-3p hsa-miR-3665 hsa-miR-3666 hsa-miR-3667-3p hsa-miR-3667-5p hsa-miR-367-3p hsa-miR-367-5p hsa-miR-3671 hsa-miR-3672 hsa-miR-3675-3p hsa-miR-3679-3p hsa-miR-3679-5p hsa-miR-3680-3p hsa-miR-3680-5p hsa-miR-3681-3p hsa-miR-3685 hsa-miR-3688-5p hsa-miR-3689a-3p hsa-miR-3689a-5p hsa-miR-3689b-3p hsa-miR-3689b-5p hsa-miR-3689c
hsa-miR-3689d hsa-miR-3689e hsa-miR-3689f hsa-miR-369-3p hsa-miR-3690 hsa-miR-3691-3p hsa-miR-3692-5p hsa-miR-3714 hsa-miR-371a-3p hsa-miR-371a-5p hsa-miR-371b-3p hsa-miR-371b-5p hsa-miR-372-3p hsa-miR-372-5p hsa-miR-373-3p hsa-miR-373-5p hsa-miR-374a-5p hsa-miR-374b-5p hsa-miR-375-3p hsa-miR-376a-3p hsa-miR-376b-3p hsa-miR-376c-3p hsa-miR-377-3p hsa-miR-377-5p hsa-miR-378a-3p
hsa-miR-378a-5p hsa-miR-378b hsa-miR-378c hsa-miR-378d hsa-miR-378e hsa-miR-378f hsa-miR-378h hsa-miR-378i hsa-miR-379-3p hsa-miR-379-5p hsa-miR-380-3p hsa-miR-380-5p hsa-miR-382-3p hsa-miR-382-5p hsa-miR-383-3p hsa-miR-384 hsa-miR-3910 hsa-miR-3911 hsa-miR-3912-5p hsa-miR-3913-5p hsa-miR-3914 hsa-miR-3915 hsa-miR-3916 hsa-miR-3919 hsa-miR-3924
hsa-miR-3925-5p hsa-miR-3926 hsa-miR-3927-3p hsa-miR-3928-3p hsa-miR-3929 hsa-miR-3934-3p hsa-miR-3934-5p hsa-miR-3935 hsa-miR-3936 hsa-miR-3937 hsa-miR-3938 hsa-miR-3941 hsa-miR-3943 hsa-miR-3944-5p hsa-miR-3945 hsa-miR-3960 hsa-miR-3972 hsa-miR-3973 hsa-miR-3978 hsa-miR-409-3p hsa-miR-410-3p hsa-miR-410-5p hsa-miR-411-3p hsa-miR-411-5p hsa-miR-412-3p
hsa-miR-421 hsa-miR-422a hsa-miR-423-5p hsa-miR-424-3p hsa-miR-424-5p hsa-miR-425-5p hsa-miR-4251 hsa-miR-4252 hsa-miR-4253 hsa-miR-4254 hsa-miR-4256 hsa-miR-4257 hsa-miR-4258 hsa-miR-4260 hsa-miR-4261 hsa-miR-4267 hsa-miR-4269 hsa-miR-4270 hsa-miR-4271 hsa-miR-4272 hsa-miR-4276 hsa-miR-4277 hsa-miR-4279 hsa-miR-4282 hsa-miR-4283
hsa-miR-4284 hsa-miR-4287 hsa-miR-4289 hsa-miR-429 hsa-miR-4291 hsa-miR-4292 hsa-miR-4293 hsa-miR-4294 hsa-miR-4295 hsa-miR-4297 hsa-miR-4300 hsa-miR-4301 hsa-miR-4303 hsa-miR-4306 hsa-miR-431-5p hsa-miR-4313 hsa-miR-4314 hsa-miR-4319 hsa-miR-432-5p hsa-miR-4320 hsa-miR-4325 hsa-miR-4329 hsa-miR-4330 hsa-miR-4420 hsa-miR-4421
hsa-miR-4423-3p hsa-miR-4423-5p hsa-miR-4425 hsa-miR-4426 hsa-miR-4429 hsa-miR-4430 hsa-miR-4433a-3p hsa-miR-4433a-5p hsa-miR-4433b-5p hsa-miR-4434 hsa-miR-4435 hsa-miR-4436a hsa-miR-4437 hsa-miR-4438 hsa-miR-4439 hsa-miR-4441 hsa-miR-4443 hsa-miR-4446-3p hsa-miR-4447 hsa-miR-4450 hsa-miR-4451 hsa-miR-4452 hsa-miR-4453 hsa-miR-4455 hsa-miR-4457
hsa-miR-4458 hsa-miR-4463 hsa-miR-4464 hsa-miR-4466 hsa-miR-4469 hsa-miR-4472 hsa-miR-4473 hsa-miR-4474-5p hsa-miR-4476 hsa-miR-4477a hsa-miR-4477b hsa-miR-4478 hsa-miR-4479 hsa-miR-448 hsa-miR-4480 hsa-miR-4482-5p hsa-miR-4484 hsa-miR-4485-5p hsa-miR-4486 hsa-miR-4487 hsa-miR-4488 hsa-miR-4489 hsa-miR-4491 hsa-miR-4492 hsa-miR-4493
hsa-miR-4494 hsa-miR-4495 hsa-miR-4496 hsa-miR-4498 hsa-miR-4499 hsa-miR-449a hsa-miR-449b-3p hsa-miR-449b-5p hsa-miR-449c-5p hsa-miR-4500 hsa-miR-4505 hsa-miR-450a-1-3p hsa-miR-450a-2-3p hsa-miR-450b-5p hsa-miR-4510 hsa-miR-4511 hsa-miR-4513 hsa-miR-4514 hsa-miR-4516 hsa-miR-4517 hsa-miR-452-5p hsa-miR-4524a-3p hsa-miR-4524a-5p hsa-miR-4524b-3p hsa-miR-4524b-5p
hsa-miR-4525 hsa-miR-4529-5p hsa-miR-4531 hsa-miR-4533 hsa-miR-4534 hsa-miR-4537 hsa-miR-4538 hsa-miR-4539 hsa-miR-454-3p hsa-miR-454-5p hsa-miR-455-3p hsa-miR-455-5p hsa-miR-4633-3p hsa-miR-4633-5p hsa-miR-4635 hsa-miR-4637 hsa-miR-4638-5p hsa-miR-4640-5p hsa-miR-4642 hsa-miR-4643 hsa-miR-4644 hsa-miR-4646-3p hsa-miR-4646-5p hsa-miR-4647 hsa-miR-4648
hsa-miR-4649-3p hsa-miR-4649-5p hsa-miR-4650-3p hsa-miR-4650-5p hsa-miR-4651 hsa-miR-4652-3p hsa-miR-4652-5p hsa-miR-4653-3p hsa-miR-4654 hsa-miR-4656 hsa-miR-4657 hsa-miR-4658 hsa-miR-4659a-5p hsa-miR-4659b-5p hsa-miR-466 hsa-miR-4660 hsa-miR-4661-3p hsa-miR-4662a-5p hsa-miR-4662b hsa-miR-4663 hsa-miR-4664-5p hsa-miR-4665-3p hsa-miR-4666a-5p hsa-miR-4667-3p hsa-miR-4667-5p
hsa-miR-4668-3p hsa-miR-4668-5p hsa-miR-4670-3p hsa-miR-4671-3p hsa-miR-4672 hsa-miR-4675 hsa-miR-4676-3p hsa-miR-4676-5p hsa-miR-4680-3p hsa-miR-4683 hsa-miR-4684-3p hsa-miR-4684-5p hsa-miR-4685-3p hsa-miR-4685-5p hsa-miR-4687-5p hsa-miR-4689 hsa-miR-4690-3p hsa-miR-4691-3p hsa-miR-4691-5p hsa-miR-4692 hsa-miR-4694-3p hsa-miR-4694-5p hsa-miR-4695-3p hsa-miR-4695-5p hsa-miR-4697-3p
hsa-miR-4697-5p hsa-miR-4698 hsa-miR-4699-3p hsa-miR-4700-5p hsa-miR-4701-5p hsa-miR-4704-3p hsa-miR-4704-5p hsa-miR-4705 hsa-miR-4706 hsa-miR-4708-5p hsa-miR-4710 hsa-miR-4711-3p hsa-miR-4711-5p hsa-miR-4712-3p hsa-miR-4713-5p hsa-miR-4715-5p hsa-miR-4716-3p hsa-miR-4716-5p hsa-miR-4719 hsa-miR-4722-3p hsa-miR-4722-5p hsa-miR-4723-3p hsa-miR-4723-5p hsa-miR-4724-3p hsa-miR-4724-5p
hsa-miR-4725-3p hsa-miR-4726-5p hsa-miR-4728-3p hsa-miR-4728-5p hsa-miR-4731-3p hsa-miR-4731-5p hsa-miR-4732-3p hsa-miR-4736 hsa-miR-4739 hsa-miR-4741 hsa-miR-4742-3p hsa-miR-4743-3p hsa-miR-4743-5p hsa-miR-4746-3p hsa-miR-4747-5p hsa-miR-4748 hsa-miR-4749-3p hsa-miR-4749-5p hsa-miR-4750-3p hsa-miR-4751 hsa-miR-4753-3p hsa-miR-4753-5p hsa-miR-4755-3p hsa-miR-4755-5p hsa-miR-4756-3p
hsa-miR-4756-5p hsa-miR-4757-5p hsa-miR-4758-3p hsa-miR-4761-5p hsa-miR-4762-3p hsa-miR-4762-5p hsa-miR-4763-3p hsa-miR-4763-5p hsa-miR-4764-5p hsa-miR-4766-5p hsa-miR-4768-3p hsa-miR-4768-5p hsa-miR-4769-3p hsa-miR-4769-5p hsa-miR-4770 hsa-miR-4773 hsa-miR-4775 hsa-miR-4776-3p hsa-miR-4778-3p hsa-miR-4779 hsa-miR-4780 hsa-miR-4781-5p hsa-miR-4784 hsa-miR-4786-3p hsa-miR-4786-5p
hsa-miR-4789-3p hsa-miR-4789-5p hsa-miR-4790-3p hsa-miR-4793-3p hsa-miR-4794 hsa-miR-4795-5p hsa-miR-4796-3p hsa-miR-4798-3p hsa-miR-4799-5p hsa-miR-4801 hsa-miR-4802-5p hsa-miR-483-3p hsa-miR-483-5p hsa-miR-484 hsa-miR-485-3p hsa-miR-485-5p hsa-miR-486-3p hsa-miR-486-5p hsa-miR-487a-3p hsa-miR-487b-3p hsa-miR-490-3p hsa-miR-491-3p hsa-miR-491-5p hsa-miR-493-5p hsa-miR-494-3p
hsa-miR-494-5p hsa-miR-495-3p hsa-miR-495-5p hsa-miR-497-3p hsa-miR-497-5p hsa-miR-499b-5p hsa-miR-5000-3p hsa-miR-5000-5p hsa-miR-5001-5p hsa-miR-5004-5p hsa-miR-5006-3p hsa-miR-5006-5p hsa-miR-5007-5p hsa-miR-5008-3p hsa-miR-5008-5p hsa-miR-5009-3p hsa-miR-500a-3p hsa-miR-500a-5p hsa-miR-500b-3p hsa-miR-501-5p hsa-miR-5010-3p hsa-miR-5010-5p hsa-miR-5011-5p hsa-miR-502-3p hsa-miR-502-5p
hsa-miR-503-5p hsa-miR-504-3p hsa-miR-5047 hsa-miR-505-3p hsa-miR-505-5p hsa-miR-506-3p hsa-miR-506-5p hsa-miR-507 hsa-miR-508-5p hsa-miR-5087 hsa-miR-5088-3p hsa-miR-5088-5p hsa-miR-5089-5p hsa-miR-5090 hsa-miR-510-3p hsa-miR-510-5p hsa-miR-511-3p hsa-miR-511-5p hsa-miR-512-3p hsa-miR-512-5p hsa-miR-513a-3p hsa-miR-513a-5p hsa-miR-513b-5p hsa-miR-513c-3p hsa-miR-515-3p
hsa-miR-515-5p hsa-miR-517a-3p hsa-miR-517c-3p hsa-miR-5186 hsa-miR-5189-3p hsa-miR-5189-5p hsa-miR-518a-5p hsa-miR-5191 hsa-miR-5192 hsa-miR-5193 hsa-miR-5194 hsa-miR-5196-3p hsa-miR-5196-5p hsa-miR-5197-5p hsa-miR-519a-3p hsa-miR-519b-3p hsa-miR-519c-3p hsa-miR-519d-3p hsa-miR-519d-5p hsa-miR-519e-3p hsa-miR-519e-5p hsa-miR-520a-3p hsa-miR-520a-5p hsa-miR-520b-3p hsa-miR-520c-3p
hsa-miR-520d-3p hsa-miR-520e-3p hsa-miR-520f-3p hsa-miR-520f-5p hsa-miR-520g-3p hsa-miR-520h hsa-miR-522-3p hsa-miR-525-5p hsa-miR-526b-3p hsa-miR-526b-5p hsa-miR-527 hsa-miR-532-3p hsa-miR-539-3p hsa-miR-539-5p hsa-miR-541-3p hsa-miR-541-5p hsa-miR-542-5p hsa-miR-543 hsa-miR-544b hsa-miR-545-3p hsa-miR-548a-3p hsa-miR-548a-5p hsa-miR-548aa hsa-miR-548ab hsa-miR-548ac
hsa-miR-548ad-3p hsa-miR-548ad-5p hsa-miR-548ae-5p hsa-miR-548aj-5p hsa-miR-548ak hsa-miR-548am-5p hsa-miR-548an hsa-miR-548ap-3p hsa-miR-548ap-5p hsa-miR-548aq-5p hsa-miR-548ar-3p hsa-miR-548ar-5p hsa-miR-548as-3p hsa-miR-548as-5p hsa-miR-548at-5p hsa-miR-548au-3p hsa-miR-548au-5p hsa-miR-548av-5p hsa-miR-548aw hsa-miR-548ay-5p hsa-miR-548az-3p hsa-miR-548az-5p hsa-miR-548b-5p hsa-miR-548bb-3p hsa-miR-548bb-5p
hsa-miR-548c-3p hsa-miR-548c-5p hsa-miR-548d-3p hsa-miR-548d-5p hsa-miR-548e-3p hsa-miR-548f-3p hsa-miR-548f-5p hsa-miR-548g-5p hsa-miR-548h-3p hsa-miR-548h-5p hsa-miR-548i hsa-miR-548j-5p hsa-miR-548k hsa-miR-548l hsa-miR-548m hsa-miR-548n hsa-miR-548o-3p hsa-miR-548o-5p hsa-miR-548q hsa-miR-548s hsa-miR-548t-3p hsa-miR-548t-5p hsa-miR-548u hsa-miR-548v hsa-miR-548w
hsa-miR-548x-5p hsa-miR-548y hsa-miR-548z hsa-miR-550a-3-5p hsa-miR-550a-5p hsa-miR-551b-5p hsa-miR-552-3p hsa-miR-552-5p hsa-miR-554 hsa-miR-557 hsa-miR-5572 hsa-miR-558 hsa-miR-5580-3p hsa-miR-5581-3p hsa-miR-5581-5p hsa-miR-5582-3p hsa-miR-5582-5p hsa-miR-5583-3p hsa-miR-5585-3p hsa-miR-5586-3p hsa-miR-5587-5p hsa-miR-5588-3p hsa-miR-5589-3p hsa-miR-5589-5p hsa-miR-559
hsa-miR-5591-5p hsa-miR-561-3p hsa-miR-563 hsa-miR-567 hsa-miR-568 hsa-miR-5680 hsa-miR-5685 hsa-miR-5688 hsa-miR-5689 hsa-miR-5690 hsa-miR-5692a hsa-miR-5692b hsa-miR-5692c hsa-miR-5693 hsa-miR-5696 hsa-miR-5698 hsa-miR-5699-3p hsa-miR-5699-5p hsa-miR-5703 hsa-miR-573 hsa-miR-574-5p hsa-miR-575 hsa-miR-578 hsa-miR-5787 hsa-miR-579-3p
hsa-miR-580-3p hsa-miR-581 hsa-miR-582-3p hsa-miR-583 hsa-miR-584-3p hsa-miR-584-5p hsa-miR-587 hsa-miR-588 hsa-miR-590-3p hsa-miR-591 hsa-miR-592 hsa-miR-593-3p hsa-miR-599 hsa-miR-600 hsa-miR-603 hsa-miR-605-3p hsa-miR-605-5p hsa-miR-606 hsa-miR-607 hsa-miR-6071 hsa-miR-6074 hsa-miR-6077 hsa-miR-608 hsa-miR-6082 hsa-miR-6083
hsa-miR-6085 hsa-miR-6086 hsa-miR-6088 hsa-miR-609 hsa-miR-612 hsa-miR-6124 hsa-miR-6126 hsa-miR-6127 hsa-miR-6128 hsa-miR-6129 hsa-miR-6130 hsa-miR-6131 hsa-miR-6132 hsa-miR-6133 hsa-miR-6134 hsa-miR-615-3p hsa-miR-616-5p hsa-miR-617 hsa-miR-618 hsa-miR-619-5p hsa-miR-620 hsa-miR-621 hsa-miR-622 hsa-miR-623 hsa-miR-624-3p
hsa-miR-624-5p hsa-miR-625-5p hsa-miR-627-3p hsa-miR-629-3p hsa-miR-636 hsa-miR-637 hsa-miR-640 hsa-miR-641 hsa-miR-642a-3p hsa-miR-642a-5p hsa-miR-642b-3p hsa-miR-644a hsa-miR-646 hsa-miR-648 hsa-miR-6499-3p hsa-miR-650 hsa-miR-6500-3p hsa-miR-6500-5p hsa-miR-6501-3p hsa-miR-6501-5p hsa-miR-6502-3p hsa-miR-6502-5p hsa-miR-6504-3p hsa-miR-6504-5p hsa-miR-6505-3p
hsa-miR-6505-5p hsa-miR-6506-5p hsa-miR-6507-5p hsa-miR-6509-5p hsa-miR-6511a-5p hsa-miR-6511b-5p hsa-miR-6512-3p hsa-miR-6513-3p hsa-miR-6513-5p hsa-miR-6514-3p hsa-miR-6515-3p hsa-miR-6515-5p hsa-miR-6516-3p hsa-miR-6516-5p hsa-miR-652-3p hsa-miR-653-3p hsa-miR-654-5p hsa-miR-655-3p hsa-miR-655-5p hsa-miR-656-3p hsa-miR-656-5p hsa-miR-657 hsa-miR-660-3p hsa-miR-660-5p hsa-miR-661
hsa-miR-663a hsa-miR-663b hsa-miR-664a-5p hsa-miR-664b-3p hsa-miR-665 hsa-miR-670-3p hsa-miR-670-5p hsa-miR-671-5p hsa-miR-6715b-5p hsa-miR-6720-3p hsa-miR-6720-5p hsa-miR-6721-5p hsa-miR-6722-3p hsa-miR-6726-5p hsa-miR-6727-3p hsa-miR-6729-5p hsa-miR-6730-3p hsa-miR-6731-3p hsa-miR-6731-5p hsa-miR-6732-3p hsa-miR-6732-5p hsa-miR-6734-3p hsa-miR-6734-5p hsa-miR-6737-3p hsa-miR-6737-5p
hsa-miR-6738-5p hsa-miR-6739-3p hsa-miR-6740-3p hsa-miR-6740-5p hsa-miR-6741-3p hsa-miR-6742-5p hsa-miR-6743-3p hsa-miR-6744-3p hsa-miR-6746-5p hsa-miR-6747-3p hsa-miR-6747-5p hsa-miR-6748-5p hsa-miR-6749-3p hsa-miR-675-5p hsa-miR-6751-3p hsa-miR-6751-5p hsa-miR-6752-3p hsa-miR-6752-5p hsa-miR-6754-5p hsa-miR-6755-3p hsa-miR-6755-5p hsa-miR-6756-3p hsa-miR-6756-5p hsa-miR-6758-3p hsa-miR-6758-5p
hsa-miR-6760-3p hsa-miR-6760-5p hsa-miR-6761-5p hsa-miR-6763-5p hsa-miR-6766-3p hsa-miR-6766-5p hsa-miR-6767-3p hsa-miR-6768-3p hsa-miR-6768-5p hsa-miR-6769a-3p hsa-miR-6769a-5p hsa-miR-6769b-3p hsa-miR-6769b-5p hsa-miR-6770-5p hsa-miR-6771-3p hsa-miR-6772-5p hsa-miR-6775-3p hsa-miR-6775-5p hsa-miR-6776-5p hsa-miR-6777-5p hsa-miR-6778-3p hsa-miR-6778-5p hsa-miR-6779-5p hsa-miR-6780a-3p hsa-miR-6780a-5p
hsa-miR-6780b-3p hsa-miR-6780b-5p hsa-miR-6781-5p hsa-miR-6782-5p hsa-miR-6783-3p hsa-miR-6783-5p hsa-miR-6785-5p hsa-miR-6786-5p hsa-miR-6787-5p hsa-miR-6788-5p hsa-miR-6789-3p hsa-miR-6790-3p hsa-miR-6790-5p hsa-miR-6791-3p hsa-miR-6791-5p hsa-miR-6792-3p hsa-miR-6793-3p hsa-miR-6793-5p hsa-miR-6794-5p hsa-miR-6795-3p hsa-miR-6795-5p hsa-miR-6797-5p hsa-miR-6798-5p hsa-miR-6799-3p hsa-miR-6799-5p
hsa-miR-6800-3p hsa-miR-6803-5p hsa-miR-6804-5p hsa-miR-6806-5p hsa-miR-6807-3p hsa-miR-6807-5p hsa-miR-6808-5p hsa-miR-6809-3p hsa-miR-6810-5p hsa-miR-6811-3p hsa-miR-6811-5p hsa-miR-6812-3p hsa-miR-6812-5p hsa-miR-6813-5p hsa-miR-6816-5p hsa-miR-6817-3p hsa-miR-6818-3p hsa-miR-6818-5p hsa-miR-6819-3p hsa-miR-6819-5p hsa-miR-6820-3p hsa-miR-6821-3p hsa-miR-6822-3p hsa-miR-6823-5p hsa-miR-6824-5p
hsa-miR-6825-5p hsa-miR-6826-3p hsa-miR-6829-3p hsa-miR-6829-5p hsa-miR-6830-3p hsa-miR-6831-5p hsa-miR-6832-3p hsa-miR-6832-5p hsa-miR-6833-3p hsa-miR-6833-5p hsa-miR-6834-3p hsa-miR-6834-5p hsa-miR-6835-5p hsa-miR-6836-3p hsa-miR-6836-5p hsa-miR-6837-5p hsa-miR-6838-5p hsa-miR-6840-3p hsa-miR-6841-3p hsa-miR-6842-3p hsa-miR-6842-5p hsa-miR-6843-3p hsa-miR-6844 hsa-miR-6845-3p hsa-miR-6846-3p
hsa-miR-6846-5p hsa-miR-6847-3p hsa-miR-6847-5p hsa-miR-6848-3p hsa-miR-6848-5p hsa-miR-6849-3p hsa-miR-6851-3p hsa-miR-6851-5p hsa-miR-6853-3p hsa-miR-6855-3p hsa-miR-6855-5p hsa-miR-6856-3p hsa-miR-6856-5p hsa-miR-6857-3p hsa-miR-6857-5p hsa-miR-6858-3p hsa-miR-6858-5p hsa-miR-6859-3p hsa-miR-6859-5p hsa-miR-6860 hsa-miR-6861-5p hsa-miR-6862-5p hsa-miR-6864-3p hsa-miR-6867-3p hsa-miR-6867-5p
hsa-miR-6868-3p hsa-miR-6868-5p hsa-miR-6870-5p hsa-miR-6872-3p hsa-miR-6873-3p hsa-miR-6873-5p hsa-miR-6875-3p hsa-miR-6875-5p hsa-miR-6876-5p hsa-miR-6877-3p hsa-miR-6878-5p hsa-miR-6880-5p hsa-miR-6881-3p hsa-miR-6883-3p hsa-miR-6883-5p hsa-miR-6884-5p hsa-miR-6885-5p hsa-miR-6887-3p hsa-miR-6887-5p hsa-miR-6888-3p hsa-miR-6888-5p hsa-miR-6889-3p hsa-miR-6889-5p hsa-miR-6890-3p hsa-miR-6890-5p
hsa-miR-6891-5p hsa-miR-6892-3p hsa-miR-6893-5p hsa-miR-6894-3p hsa-miR-6895-3p hsa-miR-6895-5p hsa-miR-7-1-3p hsa-miR-7-2-3p hsa-miR-7-5p hsa-miR-708-5p hsa-miR-7106-3p hsa-miR-7106-5p hsa-miR-7107-5p hsa-miR-7108-3p hsa-miR-7108-5p hsa-miR-7109-3p hsa-miR-7109-5p hsa-miR-7110-3p hsa-miR-7110-5p hsa-miR-7111-5p hsa-miR-7112-3p hsa-miR-7113-3p hsa-miR-7113-5p hsa-miR-7114-5p hsa-miR-7151-3p
hsa-miR-7152-5p hsa-miR-7153-3p hsa-miR-7153-5p hsa-miR-7155-5p hsa-miR-7156-3p hsa-miR-7157-3p hsa-miR-7158-3p hsa-miR-7160-3p hsa-miR-7160-5p hsa-miR-7161-5p hsa-miR-7162-3p hsa-miR-744-3p hsa-miR-744-5p hsa-miR-7515 hsa-miR-758-5p hsa-miR-759 hsa-miR-760 hsa-miR-761 hsa-miR-762 hsa-miR-764 hsa-miR-765 hsa-miR-766-3p hsa-miR-766-5p hsa-miR-769-3p hsa-miR-769-5p
hsa-miR-7702 hsa-miR-7703 hsa-miR-7705 hsa-miR-7843-3p hsa-miR-7847-3p hsa-miR-7851-3p hsa-miR-7855-5p hsa-miR-7856-5p hsa-miR-7974 hsa-miR-7976 hsa-miR-7977 hsa-miR-802 hsa-miR-8054 hsa-miR-8055 hsa-miR-8057 hsa-miR-8060 hsa-miR-8064 hsa-miR-8066 hsa-miR-8068 hsa-miR-8069 hsa-miR-8072 hsa-miR-8073 hsa-miR-8077 hsa-miR-8079 hsa-miR-8080
hsa-miR-8082 hsa-miR-8084 hsa-miR-8085 hsa-miR-8089 hsa-miR-8485 hsa-miR-873-3p hsa-miR-873-5p hsa-miR-874-3p hsa-miR-874-5p hsa-miR-875-3p hsa-miR-876-3p hsa-miR-876-5p hsa-miR-877-3p hsa-miR-877-5p hsa-miR-887-5p hsa-miR-890 hsa-miR-891a-3p hsa-miR-892b hsa-miR-892c-3p hsa-miR-892c-5p hsa-miR-9-5p hsa-miR-920 hsa-miR-922 hsa-miR-92a-2-5p hsa-miR-92a-3p
hsa-miR-92b-3p hsa-miR-92b-5p hsa-miR-93-3p hsa-miR-93-5p hsa-miR-935 hsa-miR-939-3p hsa-miR-939-5p hsa-miR-940 hsa-miR-942-5p hsa-miR-944 hsa-miR-95-5p hsa-miR-9500 hsa-miR-96-5p hsa-miR-98-5p
